# microvesicular hepatic steatosis

Organism: Homo sapiens
Source: Harmonizome dataset HPO Gene-Disease Associations
Set type: phenotype
Association: gene-phenotype associations by mapping disease genes to disease phenotypes
Measurement: association by data aggregation

A form of hepatic steatosis characterized by the presence of small, lipid-laden vesicles in the affected hepatocytes. (Human Phenotype Ontology, HP_0001414)

Genes (8):
- BCS1L (BCS1 ubiquinol-cytochrome c reductase complex chaperone)
- TRMU (tRNA mitochondrial 2-thiouridylase)
- ACAD9 (acyl-CoA dehydrogenase family member 9)
- MPV17 (mitochondrial inner membrane protein MPV17)
- POLG (DNA polymerase gamma, catalytic subunit)
- MRPL44 (mitochondrial ribosomal protein L44)
- DNAJC19 (DnaJ heat shock protein family (Hsp40) member C19)
- LRPPRC (leucine rich pentatricopeptide repeat containing)

Link: http://compbio.charite.de/hpoweb/showterm?id=HP:0001414
